Organism: Schizosaccharomyces pombe
Source: Gene Ontology annotations
Aspect: biological process
Evidence codes: IBA biological aspect of ancestor

Genes annotated directly (1):
- odc1 (2-oxoadipate/2-oxoglutarate transporter): involved in, IBA

GO term: aspartate transmembrane transport
The process in which aspartate is transported across a lipid bilayer, from one side of a membrane to the other.
Identifier: GO:0015810
Parent terms: is a amino acid transmembrane transport; is a C4-dicarboxylate transport; is a acidic amino acid transport; is a nitrogen compound transport; is a carboxylic acid transmembrane transport
Child terms with annotated genes: L-aspartate transmembrane transport (1)
